GOCC_MITOTIC_SPINDLE_MICROTUBULE
Homo sapiens, MSigDB 2026.2.Hs, GO cellular component

mitotic spindle microtubule

Exact source: GO:1990498

Members (20):
- CEP295 (centrosomal protein 295)
- CKAP5 (cytoskeleton associated protein 5)
- CLTA (clathrin light chain A)
- CLTB (clathrin light chain B)
- CLTC (clathrin heavy chain)
- EML3 (EMAP like 3)
- HAUS1 (HAUS augmin like complex subunit 1)
- HAUS2 (HAUS augmin like complex subunit 2)
- HAUS3 (HAUS augmin like complex subunit 3)
- HAUS4 (HAUS augmin like complex subunit 4)
- HAUS5 (HAUS augmin like complex subunit 5)
- HAUS6 (HAUS augmin like complex subunit 6)
- HAUS7 (HAUS augmin like complex subunit 7)
- HAUS8 (HAUS augmin like complex subunit 8)
- HNRNPU (heterogeneous nuclear ribonucleoprotein U)
- MAP1S (microtubule associated protein 1S)
- MAPRE1 (microtubule associated protein RP/EB family member 1)
- SKA1 (spindle and kinetochore associated complex subunit 1)
- TACC3 (transforming acidic coiled-coil containing protein 3)
- TUBG1 (tubulin gamma 1)
